microRNA set: positive regulation of cell cycle (GO:0045787)
Species: Mus musculus
Database: miEAA, GO Annotations indirect mature

microRNAs (130):
mmu-let-7b-5p, mmu-let-7c-5p, mmu-let-7e-5p, mmu-miR-106b-5p, mmu-miR-10a-5p, mmu-miR-1187, mmu-miR-1188-5p, mmu-miR-1192, mmu-miR-1195, mmu-miR-1198-5p, mmu-miR-1199-5p, mmu-miR-122-5p, mmu-miR-124-3p, mmu-miR-1264-3p, mmu-miR-137-3p, mmu-miR-138-5p, mmu-miR-141-3p, mmu-miR-143-5p, mmu-miR-145a-5p, mmu-miR-145b, mmu-miR-149-5p, mmu-miR-153-3p, mmu-miR-16-5p, mmu-miR-17-5p, mmu-miR-181a-5p,
mmu-miR-183-5p, mmu-miR-1843a-5p, mmu-miR-1896, mmu-miR-1936, mmu-miR-1941-5p, mmu-miR-199a-5p, mmu-miR-19a-3p, mmu-miR-1a-3p, mmu-miR-1b-5p, mmu-miR-200a-3p, mmu-miR-200b-3p, mmu-miR-206-3p, mmu-miR-20a-5p, mmu-miR-211-5p, mmu-miR-2136, mmu-miR-223-3p, mmu-miR-23a-3p, mmu-miR-23b-3p, mmu-miR-24-3p, mmu-miR-27a-3p, mmu-miR-290a-5p, mmu-miR-292a-5p, mmu-miR-297a-5p, mmu-miR-297b-3p, mmu-miR-297b-5p,
mmu-miR-297c-5p, mmu-miR-298-5p, mmu-miR-29b-3p, mmu-miR-3071-5p, mmu-miR-3082-5p, mmu-miR-3089-5p, mmu-miR-30a-5p, mmu-miR-30c-5p, mmu-miR-30e-5p, mmu-miR-31-5p, mmu-miR-3106-5p, mmu-miR-329-3p, mmu-miR-335-3p, mmu-miR-338-3p, mmu-miR-338-5p, mmu-miR-340-5p, mmu-miR-344-3p, mmu-miR-344c-3p, mmu-miR-344d-3p, mmu-miR-344e-3p, mmu-miR-344f-3p, mmu-miR-34a-5p, mmu-miR-362-3p, mmu-miR-362-5p, mmu-miR-363-3p,
mmu-miR-363-5p, mmu-miR-410-3p, mmu-miR-449a-5p, mmu-miR-451a, mmu-miR-455-5p, mmu-miR-466a-3p, mmu-miR-466a-5p, mmu-miR-466b-3p, mmu-miR-466c-3p, mmu-miR-466d-3p, mmu-miR-466d-5p, mmu-miR-466e-3p, mmu-miR-466e-5p, mmu-miR-466f-3p, mmu-miR-466h-5p, mmu-miR-466i-3p, mmu-miR-466i-5p, mmu-miR-466j, mmu-miR-466k, mmu-miR-466l-3p, mmu-miR-466l-5p, mmu-miR-466m-3p, mmu-miR-466m-5p, mmu-miR-466n-3p, mmu-miR-466n-5p,
mmu-miR-466o-3p, mmu-miR-466p-3p, mmu-miR-466p-5p, mmu-miR-466q, mmu-miR-467f, mmu-miR-467g, mmu-miR-494-3p, mmu-miR-495-3p, mmu-miR-500-3p, mmu-miR-501-3p, mmu-miR-511-3p, mmu-miR-5119, mmu-miR-5135, mmu-miR-541-5p, mmu-miR-546, mmu-miR-653-5p, mmu-miR-654-3p, mmu-miR-669d-5p, mmu-miR-669f-3p, mmu-miR-669m-3p, mmu-miR-669m-5p, mmu-miR-690, mmu-miR-692, mmu-miR-706, mmu-miR-709,
mmu-miR-758-3p, mmu-miR-7b-5p, mmu-miR-878-5p, mmu-miR-9-5p, mmu-miR-92a-3p
